Organism: Homo sapiens
Source: GTRD 20.06 (part 3 of 5)
Method: at least one ChIP-seq meta-cluster of the factor in the promoter, -1000 to +100 bp from the transcription start site

Bound genes, continued:
H1-10 SPON2 RNF41 AKAP1 SHB AC005256.1 BMPR1A YTHDC1 MAPK6 FYN ZMAT1 AAR2 PHTF2 LINC01607 ULK3 FXYD6 CTTNBP2NL FEM1B BBIP1 SNAPIN PTPN11 PEX16 MED11 HHATL-AS1 RPL37
LOC124904137 H2BC11 ZYG11B MGST1 PCLAF SEMA7A CAMK2N1 HLA-B METTL18 ENSG00000229766 ENSG00000213160 FNDC7 WHSC1L2P THSD1 ENSG00000227271 RCCD1 ACOT1 SPPL2B MOGAT3 MIR6853 ADAMTS9 HNRNPUL2 CDK17 CHURC1-FNTB ITGAE
ENSG00000281010 EPB41 TCF25 SELENOI UACA ARC ANKMY2 RNASEK APOL1 ZYX PI4KB HDAC7 AC009269.5 LOC101928525 FRG1 RAB3D ENSG00000255585 UBE2D4 TCF4 EIF2B1 ABTB1 YIPF7 STAG3L1 ZNF562 HAUS5-DT
ZBTB8B LOC124906209 TSTD2 RREB1 USP40 TPRG1L USP7 ZNF775 KIF18B CCDC7 SPATA33 ENSG00000267827 VCL LINC03099 ENSG00000250634 ENSG00000225205 SLC39A1 KLHL35 ZBTB11 UBE2D3 TAPBP ZNF442 TCHP COA8 SPRY1
ENSG00000228432 KHDRBS1 STX18 RPL19P14 ENSG00000231304 AC006213.2 C3 ARNT2-DT CYSTM1 DYRK2 ENSG00000261332 TMEM170B ZNF629 LINC02418 STUB1 AL356310.1 TTLL1 LRRD1 ENSG00000259738 DAXX POLR3E ZNF789 AC009812.1 SNTG2 SYNE3-AS1
HDAC10 HCG27 ZNF224 DENND11 HEY1 COA5 RSPH1-DT AKAP9 ISL2 AK9 TIPARP OSBPL9 PFKP AL353708.3 PGM3 CACNA1D SLC23A1 LPP KLF10 EPHA2 UBXN7 ARF3 PCYT1A CDK5RAP2 TNIP1
BNIP3L ACOT11 AGTRAP GPX7 ENSG00000228933 PRKD3 SFRP4 RNVU1-15 LINC01126 ZFP90 RPS12 TRAF2 GPR6 COSMOC STK17B PCSK1 AC068418.1 MAPKAPK5 MTNAP1 RBL2 ZNF425 PPP1R2 C19orf53 AC007861.2 ENSG00000256035
A2M-AS1 ZNF606-AS1 ZSWIM6 IFT81 GLIPR2 ZNF169 ALDH18A1 STEEP1 GTF2A2 EHBP1 AL137856.1 NOM1 MOCS2 MBLAC2 CHILL1 XRRA1 ENSG00000205794 ISG15 AC087521.3 CHD9 APPL2 CDC42EP2 NPC1L1 CACYBP RNU6-9
ZNF786 ENSG00000269107 IPO13 ARFIP2 FAM184A NIT1 OGFR-AS1 LLPH-DT KLHL27 YPEL5 AATBC TMEM191B FARSA EMC1-AS1 SMAD1 PRKAR2A-AS1 ZNF420 DNAJC7 PCDHGB2 ENSG00000267986 DDIAS TEDC2 ATP6V1D CNTNAP5-DT ENSG00000274086
CCDC88C-DT AP1S1 LOC124900430 ADAMTS7 RNASEH2B GATB SERPINA1 CEP120 AL049780.2 ENSG00000243024 CEACAM7 MISP3 ZNF503-AS1 LINC02159 DLX1 TRIM38 PIN4 FBXO31 TMEM164 SRPK1 PADI2 LINC00921 FZD3 ASCC2 MAK16
RNVU1-22 NLRC5 ENSG00000226819 AC133919.1 LOC105372253 WRAP53 VAV2 GNG10 SLC25A46 CCT3 SOCS5P5 LRRC40 AL138831.2 ENSG00000273106 ENSG00000279114 TNKS2-DT PEDS1-UBE2V1 POT1 CRK TAPBPL CZIB-DT ENSG00000273217 PARP2 STAG3L3 AC021594.2
MARCKSL1 PIGO PARPBP ANO8 NUBP1 ENSG00000251204 MED14 ARIH2 NEIL3 ZNF234 CCDC6 ING5 ABCG2 TBC1D4 CLGN SIGMAR1 YLPM1 PRKAR1B MRPL57 AP003119.3 FBXW8 ENSG00000233483 CAPZA1 PARP1 YTHDC2
RUMY2 AL136309.4 VRK1 HILPDA CIRBP-AS1 TST SEMA4F AC007563.2 OXGR1 KDM5D SCRN3 UBE2J2 CXCL16 LOC105372165 GTPBP1 CASZ1 DPH3 IL1RN TOLLIP HMOX1 ROCK2 GABARAPL2 ACOX3 TPM4 UCKL1
ENSG00000258325 PTPN6 CPNE1 CPB2-AS1 ITK RPL35AP17 USF1 NSDHL RANBP9 ARSA HS3ST5 PLXNA2 BMP1 LDLR BRD4 TVP23C-CDRT4 DPP8 PPP2R5A PPIB PASD1 SCAND1 TOGARAM1 LINC01465 SLC25A40 BTNL12P
SP110 ENSG00000278966 AC001226.1 ANKRD29 SH3BGRL3 AL590714.1 MIR191 ENSG00000280426 UBE2Q2P1 TUBE1 POGLUT2 AHSA1 ENSG00000156273 SF3B2 ENSG00000229539 CASC18 ZNF143 GAS7 MAP2K5 PTMA MIR548AL EEF1E1 EFHD1 NEDD4 LAMP1
RBM26 ZNF57 ELP2 PIGS STX11 SERPINA5 MTMR8 FAM120A AL353771.1 ENSG00000272459 BUD13 MLX ENSG00000260233 LINC01778 MRPL43 ENSG00000260729 CIMIP2C ENSG00000276302 WDFY3-AS2 RABGAP1 GPX4 ELK3 ZNF566-AS1 LMNA SLC25A3
CLCN4 DNAJC18 PARVA NFATC3 CBX2 RALGAPB FAM86B1 TMEM63A RPL37A GM2A GNG5 ENSG00000232273 MAD1L1 BRICD5 MIA3 CBLL1 DNAL4 ENSG00000233246 GIHCG KIAA0753 BCLAF1 DERL2 TMEM216 ENSG00000181135 MIR99AHG
CDKL1 NSMF LINC02210 TBPL1 ENSG00000254483 ENTPD2 USP11 MSRB2 ST20-MTHFS PANX1 SLC25A32 CSTF2T MID1IP1 ZNF407-AS1 AC063976.1 ENSG00000198211 ENSG00000225650 PHF7 STXBP5 TRIM33 TRIM4 MND1 RAB37 EPM2A STXBP4
S100A10 AL109614.1 SLC25A22 CARHSP1 TNFRSF10D LYST GDPD5 PLG LOC100507053 MAP2 PLD2 LINC00957 CREBZF ENSG00000197536 ATG4D LOC100505942 PVT1 REEP3 RAB5IF ZNF394 TAF6L DEDD ZNF565 EIF3G KIAA0040
DNAJB12 PGM2L1 CSNK2A1 ARHGAP32 LINC01635 LOC730098 Z97653.1 TRAF6 DIABLO ZNF503-AS2 MYO9B CSNK1G3 PHLDA1 RASSF1-AS1 TOP3A CHM ENSG00000259786 TSPEAR LOC101927572 ABCB7 ENSG00000275674 CCDC39-AS1 LOC105376944 AL451137.2 ENSG00000255193
RNVU1-26 ADPRM AC010325.2 PLXNC1 LAMC1 SNORD95 DISC1 PSMD9 AVIL NEDD1 ENSG00000197912 ENSG00000227790 RUSC1-AS1 ATP6V1E1 VTI1A OBI1 WWC3 AC244034.2 ENSG00000223935 LINC02356 PITX1 NLRP14 ENSG00000225813 IK ENSG00000267642
RAP1GDS1 KLHDC10 MMUT LOC105373496 AC113615.1 HIBADH VWC2L CHD6 DGKZ POLR2E MANSC1 AC096577.1 KCTD14 SDR39U1 SPOP CFAP299 ZNF891 TEX264 COIL ALDH1A2 TOM1L2 CCDC34 EXOC7 AC133550.3 PON3
SNRPB DUSP12 PTPN12 ZNF91 APC PGK1 RNF43 PROCA1 LINC01558 FO704657.1 ENSG00000234279 ENSG00000213297 SEZ6 ENSG00000236677 ENSG00000283411 SLC27A2 ARMCX5 SEPTIN7 AHCYL1 RNF2 ZNF711 CRBN LOH12CR2 MLF1-DT TMBIM6
SLC25A44 SAGE1 MCM3AP KRTAP5-AS1 PRR16 USP35 WDR11 AC020910.5 ENSG00000262587 LINC02202 REST FITM2 SKI EGR4 ELAC2 COX18 ENSG00000214900 AC007834.1 PNPLA4 TAF2 MIR4453HG ENSG00000262950 SEMA4C CCDC127 GSDMD
SYPL1 DCTN2 MBD1 TXLNA NCDN R3HDM2-DT PRR5-ARHGAP8 EXT2 ZNF33A ATIC NUDCD3 AC126175.2 IDUA AC007663.3 TOP6BL KAT6A SATB2 GAD1 OXA1L-DT GINS1 TTLL9 ENSG00000255073 AL137798.2 AC068790.6 ZFP1
CYP2J2 KANSL1 AGFG1 ZSCAN23 EIF2D PNMA1 CD46 ZSCAN31 MAP2K3 RAB2A H2BC8 C14orf93 INTS4 AC073263.2 RELB EBP NOL4L BRF2 EML6 MIR5707 AMN ZNF706 IQCN ENSG00000227634 SIRT7
EAF2 PKIG CRYBB2P1 TSC2 SPATA1 PRKCZ SRSF11 TPT1 RBMS1 ENSG00000258197 PRDX4 RAET1K EBNA1BP2 PPP1CA PIWIL4 CD247 OGA ENSG00000283189 ANKRD20A8P TEN1 DDX51 FYTTD1 CD2AP SEC31B ACTB
BCL6B AC145207.7 CAT THAP4 SMIM13 PDS5A ENSG00000229107 SLC9A5 ENSG00000271784 NFE2L3 ENSG00000272081 AC125613.1 AC008764.6 PRDM8 TSFM GCNT2 SPCS1 DEGS1 MIR3659HG CDC42EP3 PTPN23 CNN3 ZNF567 AC080013.5 AFG3L2
TMC5 RNF14 ERLIN1 SLCO3A1 TELO2 PTGES3L DNAJC25-GNG10 CBLN2 GTF3C2-AS2 DPY19L3 ENSG00000256030 ENSG00000197099 GDF5 ABCC6 PRLHR U47924.2 FZR1 JSRP1 UTP23 MCM3 FBXO22 ENSG00000262481 NBPF25P ENSG00000247199 AL162274.1
ZFYVE16 ZBBX ENSG00000267416 CISD2 TSPEAR-AS1 SLC71A3P PIK3CD MINDY3 RPL9P14 ENSG00000258790 HAT1 KLHDC3 PPHLN1 PPP2R5B DNAAF1 ENSG00000261423 TMCC1 CDC14B ANTXR1 ZMYM4-AS1 GLMP DNAJC4 SCRN1 WASHC3 CABP1
TEAD4 PHKB ACYP1 PBDC1 RUMY4 CAMKK1 CDKN2AIP DNASE2 BET1L LOC124909425 COASY ZNF583 DIAPH2 FPGT ENSG00000253320 ALOX12B DEPDC4 ALG3 ETNPPL SRGAP3 NFE4 LOC107986277 TMEM147 USPL1 IGFBPL1
ENSG00000270332 LOC107984643 SLC7A1 FOLH1 ENSG00000184220 AC126763.1 NQO1 AC026191.1 CCDC25 HARS1 FLRT3 SLC26A10P HMGN5 ENSG00000279691 CENPF EXOC3L2 SFXN1 NALCN-AS1 CD63-AS1 ANP32B MGAT5 ENSG00000264668 CILK1 PLA2G6 HGSNAT
AIMP2 ATP1B3 INCA1 ZNF205 PWWP2B ENSG00000269800 CIBAR2 IRX3 CARD19 TOB2 AP3B2 TOLLIP-DT NUSAP1 KCNS3 NDUFB1 PPIG MMEL1 FTSJ3 AC024267.6 SQLE-DT AC005229.4 MUC1 LZIC CCDC137 ZNF850-DT
MED13 DUSP28 ENSG00000231441 CASP8AP2 R3HCC1 ABHD14A-ACY1 MORF4L1 MROCKI PRTG NPW PPME1 IST1 ENSG00000282804 RASA4 ENSG00000227201 LZTFL1 ZNF841 TRA2B MRM2 FUBP3 SELENOH EGFL7 IMPDH2 H2BC10 ARFGAP1
ENSG00000272762 CPLX2 PIH1D2 TOPORS RABEPK ENSG00000260992 LOC100132857 ZNF529 SRP72 AC026391.1 C11orf96 BACC1 SNAP25-AS1 ARPC4 ENSG00000264148 SLC15A4 SLC71A2 SEM1 ABCB10 GPR157 RBSN SWT1 DGKG CLIC1 WDR93
MOCOS LOC105370645 TUBB4B SNX30 AL645608.1 RIOX1 AC104695.4 IQCB1 ANKRD27 SHBG NCBP2 CCDC125 ATP5F1D AL356441.1 IFI27L2 RPL23AP5 ENSG00000283515 CYFIP1 KRT10-AS1 AL161729.1 STPG2 TKT TMEM14B SAXO3 PCGF6
RGS19 MEGF8 LMCD1 AC005609.4 AMIGO2 XPO6 DDX31 LYRM9 SNX1 MXRA8 POLD4 CCND3 HNRNPK SPTB CDC37L1 KYAT1 ENSG00000272662 AHDC1 LAP3 LMAN2 SOX8 BCL6 OSTM1 E2F3 PLA2G7
SACK1G AL592166.1 TTLL13 SLC39A4 TMPO ENSG00000119812 LRFN4 ACTL6B DNAJC9-AS1 SP4 CLUH ZNF770 FAM216A Z93930.3 CROCCP4 ENSG00000255921 COX11 NPTN HPGD AC105935.1 AMMECR1 MPDZ RPS29 NUP43 ZFAND4
BCL11B AL592295.4 ELOB TIPE3 NUBP2 AMACR LRRC8B FAM193A IP6K2 LOX TNKS2 ENSG00000272410 AASDH CHEK1 H4C11 RNF19A CXXC5 WDR86 TMEM116 SUV39H1 SNORD46 PGRMC2 CORO1C RPRD2 ENSG00000273155
HRH3 MAT2B DNAAF11 FIGNL1 KRT18P55 PIM3 ZC3H18 LOC124903931 PAQR9-AS1 COG1 PTPRK ENSG00000272139 MTX3 AC009093.4 WDR36 ENSG00000279799 MYO7A NUDT4 RPL23A PLBD2 ST3GAL2 PRKG2 MTA1 GNA13 EIF4H
MYBL2 CRAT POLA1 ENSG00000259522 ENSG00000280717 ENSG00000237107 CALR LIN28B-AS1 HECTD1 RGL1 LBHD1 TCEANC ARPP19 FBXO11 ASGR2 KDELR1 RND1 LINC02731 MEF2D CH25H RPAP1 SDK1 ZNF251 NRBP1 NATD1
TMEM82 BEND6 RWDD3-DT RASSF6 KRT18 MAP3K9 ENSG00000262728 RASSF8 MYB FARP1 ENSG00000215790 WNK4 WARS1 DYNLT2 ERP44 CDK7 RPL13 TBL2 ZNF530 TMEM161A GFOD2 REPS2 QNG1 RTRAF C1orf50
HNRNPUL1 MRO DSC2 AC137590.2 AL356652.1 ENSG00000236514 AC112907.3 CCNE2 AC134682.1 SLC19A2 PTBP3 DNAAF9 AC078802.1 UBE2Z BCDIN3D-AS1 GBA2 RERG RAB27A IL36A PAK2 PCDHA8 SLC41A3 MTX2 NUDCD2 CNIH3
TMEM203 LTO1 RTBDN ENSG00000277602 ZNF692 RUMY1 CTR9 KIF2A AMFR VANGL1 SPACA9 RNF121 SRP54 MON1B CCDC69 TOPBP1 VPS52 LINC02029 RNASEH1P2 POGLUT1 R3HDM1 MRPL38 ENSG00000267778 PTPA ZNF503
CFAP44 NMT2 AC104123.1 IFNLR1 PGAP1 AC090630.1 ENSG00000271361 NPC2 UGGT1 CT75 GLI4 BSN ENSG00000264545 MFF-DT ATP5PF LINC02623 MIR7-3HG ING3 PHF10 SBNO2 FLII ENSG00000182912 DNA2 TAF4 ENSG00000214999
AC084018.2 BHLHA15 TBC1D12 IL13RA1 NUP107 MOCS3 ACACB RNF216 OPTN LSM10 SMC4 ARHGAP11B-DT LMBR1 ENSG00000163602 NCOR2 YWHAG STAT2 NAGK ZNF252P B4GALT4 UBE3A MIR3180-5 ENSG00000237298 PLEKHH2 TAOK2
C1GALT1C1L PPP3R1 ACAA1 ADSS1 AC009061.1 LHX1 SIN3A PAK3 ZMIZ1-AS1 ACSL4 SYCP2 GTF2H3 TMEM266 RNU1-2 EXOSC8 STK16 LSG1 ATXN2L SLC35A5 TIGD7 SNORA78 NBPF19 SGMS1 ENSG00000251516 KIAA1586
NBR2 RPL18A CD151 HDDC3 FGFR1OP2 CHST10 FAM185A ZSCAN18 ALG9 RAP2A ELP1 MED27 HECTD4 AHRR ACVR2A FNIP1 SIAH2 ENSG00000258881 CIRSR PTGES3 BCL9L ZNF721 RBM6 SEPTIN7P9 AC009163.7
MORN2 VSTM2A ENSG00000273734 ADPRHL1 FZD4 OCIAD1 NIN VAPB PTP4A1 NOAZFP FRMD6 TMCO1 ODC1 ENSG00000259774 OVOL2 SNHG33 ABTB2 SSH2 MAGED1 TOMM5 ENSG00000232725 SPECC1 ZNF696 ENSG00000245552 ENSG00000264538
OVCA2 NAT10 CCDC8 POLDIP2 TMEM14A MCM2 WHAMM DIAPH1 DCXR-DT FRMD3 HMGB1 LOC102724135 C21orf91 COPG2 SUCO ENSG00000225938 GNPDA2 MAD2L2 CRYM MIR4307HG LINC02259 CHTOP ENSG00000268750 MIB1 H1-4
SNF8 LOC105370532 PPP1CB CREBL2 RNF126 DGAT1 INTS6-AS1 NCAPG SEC16A CES2 MXRA7 SLC35B4 TSLIG3C PCED1B WDR54 RFC5 GPSM2 ENSG00000228404 RILP SBNO1-AS1 TPK1 IREB2 ENSG00000263627 CFAP418 SQLE
MRS2 GHDC TM4SF19-AS1 NORAD TXNL4B PTPRO GALNT1 WDR26 RHCE PCMT1 LCMT2 LRRC42 AMZ2 SLC12A2 PRMT6 DLX6 DARS1-AS1 LDHD ZNF568 RRP7A SMPD4 VGLL4 FEM1A VPS50 RPIA
NAA30 C1QTNF1 EXD3 CREBRF ITPKC RNF111 MT2A TGIF1 DCP2 SMAD3 FHL1P1 AC007991.3 RNPS1 GADD45GIP1 EIF3D TMEM9B RAB24 SIN3B ASIC1 RAB1A SSBP1 RCN2 CUL3 CCDC47 MIF
SLC25A28 ENSG00000272967 PLPP4 ANKRD20A5P PTOV1-AS1 CRLF3 TMEM129 CPB2 PRKCA LYZ KLHL9 RPH3AL TM9SF3 USF3 TMEM131 SYDE1 ENSG00000250247 HPS1 AP2A2 CIAO1 NPTX2 OTUD4 TPCN2 SENP6 SRSF6
CALM1 RMP24 NDUFA11 ANKRD12 LETMD1 MAP3K14 ZBED1 GLUD1 TRMO ENSG00000260057 HSPA1L PTPRB AC254633.1 C9orf43 NAPB ENSG00000260156 ENSG00000230185 INTS10 MRPL34 GLRA1 CTH ASPM FAM161A CHRNB1 ANKS1A
DRC12 DHX16 ENSG00000228288 FOXK1 OSM NOP9 RGS5 RIC8B GPBP1 ZNF703 OFD1 SIM1 LOC101930100 LINC01101 MRPS30-DT NAXE LOC124907890 ENSG00000230690 AC135012.2 ORAI3 NOD2 BZW1 ENSG00000282682 TERF2 TMEM170A
ENSG00000140650 GABARAPL3 AEN KLHDC1 SCG2 LRAT CYP4F36P ENSG00000254262 CDK8 MIR4733 EPCIP-AS1 TLR1 MALSU1 ENSG00000283563 ADPRS PCID2 ABHD11 NDUFV1 DGKD CYP39A1 RPL35A DENND4B B3GALT6 FBXL3 DYNC2I1
FKTN-AS1 GRHPR ENTPD3-AS1 GPX1 YPEL2 RAB5A SCFD1 CARS2 TMEM128 FAM219A MEST WDTC1 VWCE TF P3H2 C8orf48 TUBA3FP ENSG00000274322 AL450468.2 AL109945.1 PIGZ MAP3K7 AC093152.1 NR2C2AP PPP1R42
ENSG00000227671 CCDC40 ARHGAP5 ARHGAP12 NKX3-1 NCOA5 MVD ARAP2 AL450344.3 PABPN1 TIMM21 CIZ1 FBXO9 ELMOD1 BMP2K-DT WDFY1 CHAF1A AC104564.2 TSPAN10 DDX47 ACTN1 DOCK4 SMUG1 ANKRA2 PCNP
RTEL1 PFDN2 AC017100.1 SVIL COL9A2 L3MBTL4 MT1M ZFAS1 MTTP COP1 ENSG00000264187 AP4M1 BBLN TCERG1 NPAT SREK1IP1 SMG9 EMX1 ACADS PLXNA4 WRAP73 SSNA1 SPINT1 PRKAR2B ENSG00000232807
RBBP6 MTERF4 TANGO6 ENSG00000265257 ZKSCAN4 KANSL3 GYS1 ENTREP3 B4GALT6 ZFP36 AC018553.2 NFKBIB DIRC3 CDK4 TMEM184A ENSG00000257808 AL392172.1 EPM2AIP1 CLPX EP400 IFT172 TTL ABHD8 CEP83 MSANTD4
CSPP1 ACER3 LGMN TCF19 ABLIM1 ENSG00000272931 SAT1 NXT1 ZNF517 AC010976.1 LCMT1-AS1 PUM1 TNFRSF11A METTL25B ENSG00000232118 GTSE1 XBP1 MKRN4P DDX19A LMBRD1 NEK2-DT NKAPP1 POLR2F RDM1P5 ZNF317
UBE2V2 TRMT2A GEM SESN1 CAND1 NOC3L SIX1 AC092068.1 SLC39A3 ENSG00000204709 PIK3CA-DT MEAK7 IGBP1 ERI1 NCOA6 LINC00662 AS3MT KRT15 LOC124904631 RHBDD1 TMCC1-DT VCP MLH3 AL359182.1 MGAT4B
GNL3 RANGRF DHRS7 MTHFSD LEPROTL1 TEX19 LINC02982 AC064801.1 B3GALT9 LINC02193 COX5A PHF11 GOLGA7B PRDX6 LHX3 RAB11B-AS1 PSIP1 FZD5 PAK1 ERCC6L2-AS1 AL391869.1 TSKU CRYZL2P TXNDC12 TSNAX-DISC1
EPHB3 NINJ2 SLC30A7 BICRA HDGFL2 GPN2 GPBP1L1 SYNJ1 USP5 AGPS AC005972.1 ZNF438 LCA5L ENSG00000270299 VDAC1 HCG15 HOXC10 EXOC3L4 NUP62 ZNF529-AS1 PRR14 SLC34A3 DHCR7 ENSG00000254762 ART4
ZFP36L1 PBRM1 ARPC3 RHOG CBFA2T3 RLIM LPGAT1 NCAPD2 ARHGEF7 ZDHHC14 GNL1 MIR8059 SPSB3 CCNK MCM6 EMC6 FASTKD4 ENSG00000268849 ENSG00000235501 ENSG00000272273 ENSG00000215146 DKFZP434A062 PJVK DIP2B NGRN
GVQW3 FBXO33 TXLNGY PIERCE1 TNRC6B ENSG00000282870 COX19 ACADVL FXYD1 ENSG00000258071 ENSG00000266202 ERV3-1 GPRC5D-AS1 ENSG00000259251 MAP3K2-DT HAAO EIF3J ZC3H11A CAMSAP2 ZNF333 PHC3 ENSG00000256377 SOD2 TLN1 MAOA
DBN1 VRK2 PCCB PKMYT1 MRPL30 MYO9A SRCAP-AS1 PAQR6 ENSG00000225969 EHD4 CDK1 RNF217 JAM3 NUDT1 SNORD34 ENSG00000256966 TYRO3 REV3L POLG2 MRPL42 ERG28 BMAL2 TAF1D TLE5 SPRYD7
TIMP1 SLC12A5 MTCL1 DEXI AC026803.2 LOC124904048 ENSG00000237980 PIAS2 ENSG00000227175 UBA6 GPR160 SAE1 STARD13 TCEA1 SPOPL SLC35G2 SLC43A3 NOA1 AC011450.1 MDK FAM66C AC004233.2 NDRG1 GLT8D1 TRAP1
ROBO4 MYCBP RNA5SP155 TPMT ANKHD1 AC007029.1 ABCA17P KPNA4 ZNF699 SNX10 IL4R ADGB-DT STOML1 NACC2 UPF3A TNK2 EIF4B NARS1 UICLM NR2C2 YIPF3 IL10RB ENSG00000256594 SEC24B PLAT
NAP1L3 SETDB1 DRAM1 ENSG00000277755 LINC00339 PRPF38B DNAAF19 ERICH6-AS1 TXLNG SRD5A3 CABIN1 ENSG00000272104 LINC00863 DESI1 SLC31A2 ENSG00000231840 PNPLA6 ZNF613 DENND10 TM4SF1-AS1 TDRKH-AS1 TMEM97 IFT25 CAPNS1 ZMPSTE24
MTHFR RMDN1 RABEP1 ENSG00000263620 MCFD2 SYNJ2BP ENSG00000275406 EPDR1 SRP72P2 ZNF749 SPOCD1 RNU6-642P ITGA11 MTR CCAR1 MRPS22 TMED7 ENSG00000257199 HOMER3 ENSG00000232912 MEGF9 SF3B3 STKLD1 SACK1H MMP15
TTLL12 MTERF3 AC093512.1 ENSG00000237525 CEP112 EXOSC2 AC145285.3 MBL1P RHOT2 C19orf12 ENSG00000224441 RALY LNC-RHL1 SPATA24 TFB2M HSCB CBLB EYA3 ENSG00000267750 ZNF418 DRAM2 MIR4435-2HG EIF3F ENSG00000267552 PTCD3
SREBF2 TTC12 EAF1 SMIM15 ADAT1 NELFB SYCE3 AAGAB ZNF430 COPS4 STARD6 PMPCB ENSG00000234494 CCNJL CACNA1G SPIN2B CTIF ETFBKMT AP000894.4 DSCC1 METAP1D TLCD2 TBC1D1 ENSG00000275198 AC006449.2
ACSBG2 PDCL3 GON4L AKR1C1 PLAC8 SLC29A2 NECTIN2 PGAP6 NSD3 PDPK1 ENSG00000269921 LINC01115 ZNF365 PPM1M ZNF106 IER3IP1 TRIM27 ARMH4 TMEM64 RAP1GAP LIN52 DMWD B3GALNT2 LOC102724159 MIR4487
AC074050.2 CHODL MORN1 BPHL CYP8B1 AC136475.5 NRBF2 MIS12 DENND2B ENSG00000227492 ATP7B DZANK1 AC097639.1 ZNF132 ENSG00000263934 AC010973.2 ZNF324 KIAA1671 ENSG00000275613 JMJD7-PLA2G4B WDR12 FANCL SH2B3 AC013546.1 NDUFB11
AARS1 ENSG00000282836 NUMA1 TTTY14 KCNJ2 ENSG00000233225 ELL2 FAM171A2 PIERCE2 PARP10 CNR2 PGD CDC42EP4 KCTD10 CSTB TCEAL8 CARS1 PPP2R1A DDX39B CSTF3 SCARB2 TAMALIN HOXA4 AQP3 TNFRSF10C
TLCD1 ANKRD36C DDX6 ENSG00000272524 AP1B1 WDR35-DT JUNB SNX10-AS1 TPRG1 KXD1 FKBP1A ARF4 TRIQK POLR2J ISLR2 RNA5SP174 ARL6IP4 SPATA17 ENSG00000213543 DIXDC1 SLC27A6 ENSG00000265008 BRCC3 KDM1B PTPRM
ZNF623 ATP5F1A YOD1 ENSG00000250938 RN7SKP197 ENSG00000217824 RPSA PMEPA1 LCORL ZSCAN22 ZNF729 MIR3131 UBTF ZNF408 ENSG00000260411 AC091979.2 APP MARK4 ATXN1L DOHH PLBD1-AS1 HMGA1 FBXO21 OARD1 ENC1
EPHX2 AIP ZBTB17 AC020931.1 PYM1 ENSG00000268870 HERC2P2 SNHG32 RMND1 AKT2 HAUS7 PI4K2B VPS37B NDUFC2 SLU7 DSP PRMT7 SLC61A1 RPS6KC1 AGXT ENSG00000280277 GGA3 ATF7-NPFF RPS6 ENSG00000273184
CSTA SLCO4C1 PDP1 LPP-AS2 TAF15 FREM1 AKTIP NFAT5 ENSG00000144455 ENSG00000215838 FAM168A C8orf33 MTHFD2 ARCN1 MIR145 VSIR YIF1A RCC1L ENSG00000259580 RAB11A ARID3B SIPA1L1 LPCAT4 ENSG00000223745 RDH11
DNM1L TMEM175 KNL1 FOXD3-AS1 JTB ERBIN KRT8 AL121761.1 RPL36AL MIR5091 ENSG00000225975 MACO1 MCRS1 TWF2 ERBB3 MIR548AK PLXNB1 CNOT3 KIRREL2 CYB5R3 MFN2 KDELR3 BCAR1 DLX2-DT MYC
AL049597.2 ING4 DNAJA2 UTP18 LOC105369728 RAB12 SLC12A6 CLBA1 RNF40 AC009560.1 AKAP8L APC2 GLUD1P3 USP45 ENSG00000259130 POPDC3 XRCC1 COX15 HRC MORF4L2 AP1G2 PRRG2 AFF1 MTFMT PALD1
SEC63 POLR3F ETFDH ENSG00000270775 CYP2U1 FBN1 MIR6720 MEMO1 CCDC28A MAL2 GSE1 CMAS B4GALT7 AL139412.1 PIAS1 ARHGEF6 CRLS1 PLAA ZC3H7B RER1 ABCF2 ABCB1 ENSG00000234688 LHX6 ENSG00000273571
ZNF654 SARDH SEC22C TMEM230 SPRED2 PISD KCNH6 HOXD3 FAM234B PNRC1-DT MAGOH VHL ENSG00000259363 MOSMO FAM78B COA6-AS1 BCAS3 ENSG00000267653 BRD3OS SPACA6 ANKRD24 ESYT2 DLD RBM22 MAFK
SUDS3 ENSG00000283208 UBE2O GAREM1 HEATR5B AFF4-DT QDPR INTS7 GTPBP2 ZNF511 MFSD1 FAM133B COA7 TRADD SMDT1 DNAI7 NEIL1 ZNF737 JPH4 LINC01703 DVL3 POU3F1 ENSG00000260403 NCOA3 LINC01990
ENSG00000253666 IGHMBP2 HERPUD2 STX3 PDXDC2P-NPIPB14P ALKBH3 TRMT10B HSPA14 NDUFC1 TP53TG1 NDUFC2-KCTD14 SGO1 LHFPL2 MED15 DYNC1H1 ANKRD39 VBP1 BICDL1 C6orf120 ENSG00000236318 ZNF836 AJUBA PRPF40B ENSG00000254732 SP140L
ENSG00000256100 AC073046.1 CYP21A2 MAPK8IP1 ENSG00000204685 TFPT VPS36 DDX25 IPO9-AS1 ENSG00000236008 FAM107B ASB13 FBXL17 LINC02482 MRPL13 ILRUN-AS1 TOE1 NDUFAB1 RECQL5 SLC25A42 PDCD7 HS3ST3A1 SEL1L ANAPC5 CBX7
ENSG00000229167 AC022916.1 SLC35A1 GLRX2 MRPS31 MRPS27 FBXO27 RNF103 CLDN23 AKAP5 ITGB2-AS1 DYNLRB1 DICER1-AS1 TM6SF1 MIR4767 TMEM245 PTPRA LRATD2 PTGES2 ENSG00000262772 STON2 LOC124901405 ABCA15P CAPRIN2 ALOX5
KCNAB2 CARMIL1 CHUK PI4K2A A2M CREB5 SLC25A33 ADCY9 CLN5 ENSG00000248121 FER1L4 ENSG00000255507 LINC01852 TANK KLHL20 AC244517.9 SF3A1 ISCA2 NLK AP3M2 AK6 RBAK-RBAKDN SCO2 ZNF445 OSER1-DT
DEDD2 UBE2Q2P7 ANPEP AC007405.3 RPL27 MCMDC2 ENSG00000278077 KLHL36 PPEF1 TTLL4 CNPY2 CPNE7 WIPI2 NUP205 RORA TMEM30A-DT TAB1 POLR2K PIM1 PTGR2 EVA1B WDR72 SHF AGT HNRNPUL2-BSCL2
ENSG00000273341 CHMP1B LOC101929408 AMDHD1 ENTR1 ARFGEF2 SUCLG2-DT PSMD7 VPS18 CTNNA1-AS1 TMEM185A OXNAD1 ENSG00000187695 RTCA CYTH1 FKBP10 AKAP2 OTUB2 ACTR8 ABCC2 RPS14 YWHAB ZSWIM9 ENSG00000166272 SLC35F6
MCM3AP-AS1 BRI3BP CRAMP1 IFT57 SPNS3 NUP133 MTG2 GTF3A MTERF2 HYAL3 RPS6KA4 SLX4 RPS25 TIGD6 PALS1 DHFR2 HCN3 USP33 LRP2BP H2BC6 VPS13C METTL17 ATP6V0E2 NMT1 C9orf78
BCL7B ENSG00000228323 HIKESHI LINC00479 LINC01134 ZNF582 SNORA21 TSKU-AS1 RGS9 GLIPR1L1 SMLR1 TMEM117 HTD2 PLEKHO1 DCTN6 ENSG00000278181 AL162311.3 MIR4449 PNO1 FNDC3B UBXN2A TFIP11-DT LDAF1 FBXL13 PTRHD1
ENSG00000280414 UBE3D RNU1-19P RN7SL2 CCNL1 TPRA1 GGNBP2 PPP4R2 PDE2A MAP1B ENSG00000261471 RNF213 BCL10 TM2D1 PTCH2 AC023906.3 SCG3 SLC45A4 RPUSD3 KPNA5 RNF215 FRG1CP PGBD2 MN1 CAPRIN1
ALKBH7 TRIM62 IBA57-DT LINC01767 BX284668.6 PRMT2IP TRPC1 SLC6A6 ENSG00000272135 ENSG00000255568 HNRNPM BSX PPIL3 ZNF764 IGFLR1 PTPN7 ENSG00000234336 ENSG00000167774 PYROXD2 RS1 GABBR2 ENSG00000264070 TTC13 CFAP43 CBFA2T2
PRKAB1 C4BPA PDCD11 EMX2OS IGF2 LMO7 ZDHHC24 MIR4736 NGEF TRIM14 DPAGT1 ZFP28 MIR132 MED10 MTOR ENPP3 DUS3L PXMP4 MAP1LC3B ACER2 NELFCD ESS2 CREB3L4 SCARB1 ENSG00000236555
CYB5D1 SLC30A1 TEAD2 RPF2 ENSG00000264772 AC044802.2 ANKRD19P AKIRIN1 GATAD2A PPP1R12A G6PD CCDC14 H2AC7 ATP5F1B NCAN KCNH1 NFRKB PEBP4 PIK3R2 AC084211.1 ANAPC4 SKIC8 NETO2 RPS15 GPR35
PCBD2 GTF2IP12 UXS1 TDP2 DHCR7-DT ARMH3 PRIM2 ODF2 SDF2 RPL30 KRT10 SAR1B ZNF585A CYB5R5 CHAMP1 ZNF181 KIAA1143 CEBPB-AS1 TTF1 MINDY2-DT AREL1 UBA2 SCRN2 BRD7 AC016257.1
ENSG00000281348 RRP15 TDG RBKS AL161937.1 MED18 PGAM5 TK2 BRMS1 PTK2 ENSG00000234636 RETREG2 ENSG00000280152 POLH CSRP2 RTN4RL2 MEPCE MAML2 AC011516.1 RNU5F-7P ENSG00000270344 AC087190.2 AL583839.1 RPL39L ZNF23
MTG1 LINC03040 MIR1538 TRPV3 NNT DLAT UHRF2 NDUFAF7 VDAC3 GASK1B TRIM36 ACVR2B FAM66B SF3A2 THAP9 TSPYL2 VPS8 MRPS16 SLC38A3 OTUD1 DFFA ENSG00000268266 ENSG00000279579 KEAP1 ENSG00000271949
ENSG00000259827 HMGN1 TADA2A RNU6-1276P IL23A ZSWIM2 HAUS4 ISYNA1 DGKA SLC25A53 CDC123 ACAD8 RCBTB2 NUF2 CYBC1 ZNF502 ITGB2 ENSG00000244036 PYCR1 LARP4B-DT SAP25 CEROX1 GNE MTMR9LP KGD4
THOC5 BIVM FRA10AC1 MTBP NIP7 ALG5 DCTD EPN2 MBD6 KLHL32 EIF2AK3-DT ENSG00000260093 ATP11C ARPC4-TTLL3 SKA1 APEX2 HAPLN2 PMFBP1 MTFR1L ENSG00000213355 KIF15 GRHL1 LMBRD2 GPC3 SPIN1
MICU3 SPIN3 CIP2A CDC25C PRRT3-AS1 ABCC12 EPS8 EOLA1 MIR4673 KATNA1 GCA ENSG00000226085 TTI2 THAP5 ENSG00000280303 RNGTT STK4-DT ZNF704 C11orf58 ENSG00000232736 FAM86B2-DT AC025262.1 ERH DMTF1-AS1 MVB12A
KDM3A ZNF519 TRIM56 LIN54 NUP58 LRRC74B ZFP41 ENSG00000164053 ZBED8 AL391069.3 MRPL4 ATP2C1 G3BP1 LINC00466 NDUFA5 AD000671.3 SPDL1 TFR2 CITED2 DCP1A KBTBD8 POMT2 ING2 REXO1 LMAN1
C1RL-AS1 DDX55 ENSG00000223349 RTN1 HSPB6 BHLHE41 RMC1 AC013394.1 CYB5R4 CAMKK2 ENSG00000231643 CBL ATP23 HSPBAP1 MAPDA SUPT4H1 AC142472.1 TP53BP1 LAMA2 ENSG00000255339 AL356488.2 PCYOX1L DCPH1 PIK3R3 MRPL46
ZNF536 NOLC1 S100A5 IP6K1 AC004597.1 ENSG00000230061 ARMC10 SLC2A13 ENSG00000266501 DNAJC28 ENSG00000259784 SLC52A3 DSG2 DPY19L1 MIDEAS MEG3 AC100791.1 NRSN2-AS1 ENSG00000258957 AC022182.1 INAVA AGRN ENSG00000241146 DCK CPQ
GEMIN7 THAP12P8 EGR1 LPIN2 UTRN RPF1 RAB5C MAP2K1 TMEM167B HSD17B1-AS1 RFC4 AC015802.4 ENSG00000283201 ENSG00000258569 ENSG00000251298 DNAJC27 MED13L AGBL5 ENSG00000272502 MINDY1 SMPD2 ENSG00000231188 SERINC5 DNAH7 TOP1
DET1 QRICH1 IFT20 ENSG00000274114 ENSG00000236519 PPT1 ZNF211 FOSB SPI1 ENSG00000203321 DYDC1 LRRC27 NXF1 BTBD8 EHMT2 NFKBIA CPAP LOC105370921 CKLF EIF3E FHDC1 SLC34A2 RANBP3-DT NCAPG2 RB1
ENSG00000186854 C4orf46 EFL1 ENSG00000259088 MTCL2 IGSF22 KIFC2 ZBTB42 NUDT17 CCNG1 EVA1A PLCL1 GMPS SDHAF4 DSTN ZNF37A ZHX1 POGLUT3 ZNF337-AS1 SFRP1 TMEM258 LINC00869 ENSG00000257135 ENSG00000273299 NSUN6
P2RX4 CEP57L1 PELP1 KIF3C ENSG00000269303 ENSG00000212978 USP15 TMEM134 GAPDH LINC01770 LOC124900339 R3HDM4 EGR2 MTFR2 NT5E WWP1 CEP162 ACTG1 NUDT5 MRPS18A ZZEF1 FA2H FBLN1 STK36 MIATNB
PYGO2 LINC01273 SH3BP5L ZFHX3-AS1 ANXA2 ENSG00000229386 CFAP221 PCGF2 TMEM205 GGTA1 CLN8-AS1 NRM RAB17 ZNF416 H2BC7 SOAT1 METTL9 RIBC1 NOL11 ENSG00000264527 AC114956.1 RNF24 ZFP28-DT SELENBP1 PIK3CD-AS2
PHF20L1 FDX2 GLS2 GOLGA2 POP4 BROX SMIM24 GRIK4 PTPDC1 AC020922.4 AOX1 RFT1 VGF GOLGA8A ZSCAN12 AL020996.1 MIMS1 ENSG00000274605 ENSG00000278953 ZNF510 FCGRT CTXN2 CASKIN2 DMKN MED19
SOX2-OT LYPLA1 AL133467.2 RPL38 ZNF280C OSGIN2 AC053503.5 SREBF1 NHSL1 ENSG00000272146 SPCS3-AS1 EPS8L1 RPL36A-HNRNPH2 SSH3 STK32A AC026458.2 EDC3 NBPF14 GPD1L VCF2 NRXN2 ENOSF1 TCIM ZNF691 CFAP90
PRKAR1A ZNF281 TRABD-AS1 ARL2-SNX15 TPM3 ZDHHC1 SPATA6 MIR3124 ZNF17 MAGOHB THOC7 ZDHHC6 ZNF521 ENSG00000116957 UBE2E3 CLUL1 DYDC2 FAM76A LOC100506235 POLR1G IGF1R DAZAP1 HAX1 ENSG00000239539 ZSCAN25
CHSY3 AL354813.1 FBXO28 PARP12 QTMAN COMMD2 SNX11 RAD51B ENSG00000230910 COA6 PPA1 DRC7 AGTPBP1 SUGT1P3 PARP8 R3HDM2 MIR4309 ENSG00000249141 TRA2A CFAP92 ACVR2B-AS1 LARGE1 UBE2L6 SOX13 ENSG00000225446
SVOP SCTR-AS1 SNX30-DT UBAC2-AS1 ZNF823 RAP2C ZSWIM3 PABIR1 EIF4EBP1 TBC1D22B LOC100507250 DMAC2L JPT2 PPARD ENSG00000271741 TULP4 ANAPC2 LRWD1 NIBAN2 GARS1 RPL24 TIMM23 CEBPG AL080276.2 ANKS6

Factor: GABPB1 (GA binding protein transcription factor subunit beta 1)
